hsa-miR-1184
Homo sapiens, Harmonizome dataset TargetScan Predicted Conserved microRNA Targets

microRNA 1184-1. microRNAs (miRNAs) are short (20-24 nt) non-coding RNAs that are involved in post-transcriptional regulation of gene expression in multicellular organisms by affecting both the stability and translation of mRNAs. miRNAs are transcribed by RNA polymerase II as part of capped and polyadenylated primary transcripts (pri-miRNAs) that can be either protein-coding or non-coding. The primary transcript is cleaved by the Drosha ribonuclease III enzyme to produce an approximately 70-nt stem-loop precursor miRNA (pre-miRNA), which is further cleaved by the cytoplasmic Dicer ribonuclease to generate the mature miRNA and antisense miRNA star (miRNA*) products. The mature miRNA is incorporated into a RNA-induced silencing complex (RISC), which recognizes target mRNAs through imperfect base pairing with the miRNA and most commonly results in translational inhibition or destabilization of the target mRNA. The RefSeq represents the predicted microRNA stem-loop. [provided by RefSeq, Sep 2009] (NCBI Entrez Gene Database, 100302111)

Link: http://www.targetscan.org/cgi-bin/targetscan/vert_70/targetscan.cgi?mirg=hsa-miR-1184
Set type: microRNA
Association: target gene-microRNA associations predicted using conserved miRNA seed sequences
Measurement: association by computational motif search

Genes (472):
SMARCE1, IKZF2, ARHGAP17, ICE1, AARS1, SMTNL2, POLDIP2, FZD4, TTLL7, SEC22A, TSLIG3A, DNAJC6, HACD2, CDC25A, SCAF8, RFX7, AJUBA, RAB11FIP2, DDHD2, STAT3, DICER1, HRK, ENPP2, BTAF1, SYT11,
MECP2, TOR1B, GPC6, CDK17, TMEM250, SLC35A3, HIGD1A, RAI14, KCNN4, ERLIN1, TPP1, CTNND1, HPCAL4, MED20, PGAM1, SH3BGRL2, C6orf62, RNF11, ALKBH5, SLC17A7, ELP3, IKZF4, GNAO1, CLIC5, ZNF576,
CCDC142, NCBP3, MBTD1, SREBF1, PITHD1, ADAMTS19, ATOH8, PAIP2B, ASAP3, DENND4A, FAM217B, RAB1A, SLC5A1, RILPL2, RAC2, HECW1, KCTD2, PSEN1, ABI3, EGFLAM, AP3M2, KCNC4, KCNN3, MAFG, FOXP1,
FOXC2, DUSP9, ZNF687, KCNK10, IGFBP4, RHCG, CCNYL1, MDGA1, DPYSL2, NFAT5, SDC2, TDG, CSMD2, CREB5, TMEM109, CCDC69, ELOA, KRT6A, PIF1, STIM1, AGRN, AGFG1, CDC42BPB, FOXO4, LCOR,
APPL1, CTDSP2, TBCEL, SEMA6C, BAK1, RAB11FIP1, TNPO1, EEIG2, EOMES, PLAG1, FYCO1, HNRNPA3, EIF1AX, CAMK2G, TAL1, ADGRB3, ATXN1L, CCSER2, MGA, SINHCAF, NAB2, VPS26B, DCBLD2, PEA15, MAF1,
UBFD1, MCFD2, DAP, TSHZ2, RGMA, SMAD4, RIC8B, RASSF8, FAM91A1, MKLN1, CHRDL1, EMSY, CCDC6, ANKRD52, PLEKHO2, GPCPD1, NFKBIE, EMC1, SYNRG, DRC4, PHF5A, SEMA6B, LBH, AGO1, HIC2,
CCL22, TENM1, STRIP1, LIN28A, PDS5A, ZBTB46, MMP24, EIF4B, PHOX2B, MARCHF3, RASL12, TGM3, ANK1, DNAJB2, WDR33, BORCS7, NSD2, DAG1, ARHGAP35, ARIH2, PCYT1B, USF3, ATP1B2, CTNNBIP1, NAPA,
ZSWIM6, CTNNA1, UBE2N, IMPDH1, ST13, CLN5, KCND1, NCAN, SDK1, PDSS2, RNF19A, ARMC8, AP3M1, ADAR, HNRNPA2B1, DHX33, ZNF398, FNBP1, MEF2D, MAML1, UBE2W, ST3GAL2, PSMF1, CDK8, SATB2,
SOCS7, SPTBN1, TBX4, NPAS3, GALNT16, BCL2L11, SH3BP2, VCAN, DRD2, LIMD2, STK10, ARL8A, TRMT61A, WSB1, NAA15, RNF208, VPS33A, CEP43, TMEM260, RETREG2, DAAM2, SNX8, RTP1, DCC, SIX2,
EYA3, PHC1, TMEM150A, LIMK1, KRTAP4-4, TAGLN2, RNF40, SLC10A2, UBE2B, HMGA1, FAM163A, CENPBD1P, FAM168B, VPS52, PLXNA2, NKTR, CAMKK2, HRH1, SRPRA, UHRF1, LINC02898, NWD1, TTC7A, MBD1, CACNB2,
SHISA9, DPH3, USP9X, ELMO2, NEURL1, GUCA1C, RP1L1, CNOT2, RELT, ABCG8, COPS2, C6orf89, DAGLA, RAPGEF1, SETD5, DHDDS, MRGBP, RPL15, DST, NOS1, TNS3, IDE, COL16A1, ZDHHC20, CCN5,
SIX4, ARPC2, C1orf122, ILF3, CACNA1A, ARID1A, SLC68A1, DPYSL5, SLC12A6, POLR2F, LDOC1, PTK2B, ANKRD17, CUEDC1, TNS2, MARCHF4, KLHL18, CX3CL1, RAB8B, IGSF9B, VDR, PRKAB2, MARCHF1, PHF21A, ABCC1,
CLU, YDJC, ADCY1, MTUS2, GREM2, MAP1LC3A, MAGI2, ARL4D, PDE7A, NT5C2, CAPN6, ZNRF3, QTMAN, MTCP1, SYS1, GLI3, ICE2, RAD9A, GGA2, VPS25, PPP4R3A, SH3PXD2A, TCF4, PRKCA, MAPKBP1,
MBNL3, DFFA, PLEKHM1, ZFAND5, MID1, MAP3K21, MLXIPL, SMG5, SUFU, ADAMTS15, BBC3, MAML3, PRRC2C, CAMK2B, PTCHD1, LRFN4, KCMF1, KIF5C, ARHGAP5, MIDEAS, PICALM, CIT, SP1, SRGAP3, REEP2,
KIAA0232, ESRRA, BSDC1, TARDBP, DUSP15, SCAI, NAA60, SASH1, TDRKH, RPP14, HSPA12A, PTPN14, GLIPR2, NFASC, KMT2D, TRPV3, SLC12A5, FXR1, PAPPA, BMP7, RAB35, RAB3B, PPP1CA, ZC3H7B, SHMT2,
EFNB1, SEC61A1, MLXIP, CCDC134, ATG9A, TRIOBP, INO80D, PDE4D, ALPK3, TMEM229B, NFIB, SKI, TPBG, ADCY2, HIPK2, ERO1B, KCNK3, ARHGEF2, AEBP2, HTR2C, KAT7, DNASE1L2, KMT2C, RNF44, BACH2,
ZNF275, CREBRF, FAM3A, ZSWIM5, ILDR2, IST1, NCDN, NKD1, PGRMC2, APPBP2, PFKFB2, CPEB3, PEG10, DACT3, FRYL, MTHFR, TEAD1, SLC7A14, MPP2, PABPC1L2B, CBX5, CELSR3, PPP1R16B, NPTX1, CPEB4,
CALN1, LOC100130705, MKNK1, MARK4, SAMD12, RC3H1, TMOD2, POU2F1, PELI2, BAHD1, CDC42EP3, RLIM, RUNX2, RUNX1, TBC1D24, ITPKC, PGM3, PURB, VASH1, ORAI2, ASB6, ANKH, BTBD9, TTC9, KHNYN,
CCDC85C, WDTC1, TLCD2, SNX27, WNK3, HIF1AN, PLXNA4, ZCCHC24, RAP2B, ATAD2B, SLC7A6, VPS53, SF3B3, TUB, NAV1, TTBK1, LMLN, KIF1A, PHF24, SUSD6, IGF2BP1, GRIK3
